microRNA set: UBE2K
Species: Homo sapiens
Database: miEAA, NPInter mature

microRNAs (120):
- hsa-miR-103a-2-5p
- hsa-miR-106a-3p
- hsa-miR-107
- hsa-miR-1184
- hsa-miR-1228-3p
- hsa-miR-1264
- hsa-miR-1278
- hsa-miR-128-3p
- hsa-miR-1284
- hsa-miR-129-5p
- hsa-miR-1290
- hsa-miR-1301-3p
- hsa-miR-1302
- hsa-miR-1306-3p
- hsa-miR-130b-3p
- hsa-miR-1322
- hsa-miR-1324
- hsa-miR-136-3p
- hsa-miR-141-3p
- hsa-miR-142-3p
- hsa-miR-149-3p
- hsa-miR-153-3p
- hsa-miR-155-3p
- hsa-miR-15a-3p
- hsa-miR-15b-3p
- hsa-miR-16-1-3p
- hsa-miR-181a-2-3p
- hsa-miR-184
- hsa-miR-186-3p
- hsa-miR-1915-3p
- hsa-miR-194-5p
- hsa-miR-195-3p
- hsa-miR-19a-3p
- hsa-miR-19b-1-5p
- hsa-miR-200a-5p
- hsa-miR-202-3p
- hsa-miR-205-3p
- hsa-miR-20a-3p
- hsa-miR-216a-3p
- hsa-miR-217-5p
- hsa-miR-22-3p
- hsa-miR-223-3p
- hsa-miR-224-3p
- hsa-miR-24-2-5p
- hsa-miR-27b-3p
- hsa-miR-29a-3p
- hsa-miR-3065-3p
- hsa-miR-30a-3p
- hsa-miR-30b-3p
- hsa-miR-30c-1-3p
- hsa-miR-30d-3p
- hsa-miR-30e-3p
- hsa-miR-31-5p
- hsa-miR-3120-3p
- hsa-miR-3148
- hsa-miR-3166
- hsa-miR-3167
- hsa-miR-3176
- hsa-miR-323a-3p
- hsa-miR-324-3p
- hsa-miR-335-3p
- hsa-miR-338-3p
- hsa-miR-33b-3p
- hsa-miR-342-3p
- hsa-miR-34c-3p
- hsa-miR-362-3p
- hsa-miR-365a-3p
- hsa-miR-365b-3p
- hsa-miR-367-3p
- hsa-miR-3681-3p
- hsa-miR-374a-3p
- hsa-miR-374b-3p
- hsa-miR-376a-3p
- hsa-miR-376b-3p
- hsa-miR-376c-3p
- hsa-miR-378a-3p
- hsa-miR-378b
- hsa-miR-378c
- hsa-miR-422a
- hsa-miR-424-3p
- hsa-miR-4278
- hsa-miR-4280
- hsa-miR-4282
- hsa-miR-4298
- hsa-miR-4327
- hsa-miR-455-3p
- hsa-miR-493-5p
- hsa-miR-497-3p
- hsa-miR-500b-5p
- hsa-miR-513a-3p
- hsa-miR-516a-3p
- hsa-miR-516b-3p
- hsa-miR-548a-5p
- hsa-miR-548b-3p
- hsa-miR-548c-3p
- hsa-miR-548d-3p
- hsa-miR-548i
- hsa-miR-548p
- hsa-miR-548q
- hsa-miR-548x-3p
- hsa-miR-551b-3p
- hsa-miR-561-3p
- hsa-miR-567
- hsa-miR-573
- hsa-miR-583
- hsa-miR-612
- hsa-miR-630
- hsa-miR-635
- hsa-miR-636
- hsa-miR-639
- hsa-miR-642a-5p
- hsa-miR-664a-3p
- hsa-miR-6838-5p
- hsa-miR-760
- hsa-miR-766-3p
- hsa-miR-876-5p
- hsa-miR-888-3p
- hsa-miR-935
- hsa-miR-939-5p
- hsa-miR-944
